S-(hydroxymethyl)glutathione dehydrogenase [NAD(P)+] activity
Dictyostelium discoideum, Gene Ontology annotations

Catalysis of the reaction: S-(hydroxymethyl)glutathione + NAD(P)+ = S-formylglutathione + NAD(P)H + H+.

Identifier: GO:0051903
Parent terms: is a oxidoreductase activity, acting on the CH-OH group of donors, NAD or NADP as acceptor
Child terms with annotated genes: S-(hydroxymethyl)glutathione dehydrogenase (NADP+) activity (1); S-(hydroxymethyl)glutathione dehydrogenase (NAD+) activity (1)
Aspect: molecular function
Evidence codes: IBA biological aspect of ancestor; IEA electronic annotation

Genes annotated directly (1):
- adh5 (alcohol dehydrogenase, class 3): enables, IEA; IBA
